mmu-miR-15b-3p
Mus musculus, DIANA-TarBase v9

Targets supported by HITS-CLIP (1490):
2510009E07Rik, Aasdhppt, Abca1, Abcc5, Abce1, Abhd12, Abhd13, Abhd17c, Abl1, Abl2, Abt1, Acap2, Acbd5, Acer3, Acod1, Acsl1, Actmap, Actn4, Actr1a, Actr2, Acvrl1, Adam10, Adam15, Adam17, Adam9,
Adar, Adcy7, Adcy9, Adipor1, Adnp, Adora2b, Aff1, Aff4, Aftph, Agap1, Agfg1, Ago2, Ago3, Agpat5, Agtpbp1, Ahcyl1, Ahcyl2, Ahnak, Aimp2, Airim, Akap9, Akirin1, Akirin2, Akna, Alas1,
Alg6, Alg8, Ammecr1, Ampd3, Ankfy1, Ankhd1, Ankib1, Ankrd16, Ankrd17, Ankrd28, Ankrd52, Ano10, Anp32e, Anpep, Antxr2, Anxa2, Anxa5, Ap1g1, Ap1m1, Ap3d1, Ap3m1, Ap3s2, Apbb2, Apc, Apobr,
App, Appbp2, Aqr, Arap2, Arcn1, Arf6, Arfgef2, Arhgap11a, Arhgap12, Arhgap26, Arhgap5, Arhgap9, Arhgef3, Arhgef6, Arhgef7, Arid1a, Arid1b, Arid2, Arid5b, Arl8b, Armc7, Arpc2, Arpc4, Arrb1, Asah1,
Ascc3, Asf1a, Ash1l, Atad1, Atad2, Atad3a, Atad5, Ate1, Atf6, Atg7, Atg9a, Atl2, Atm, Atp13a3, Atp2b1, Atp5f1b, Atp6ap1, Atp6v0e, Atp6v1a, Atp6v1b2, Atp6v1c1, Atp6v1h, Atp7a, Atp8b4, Atxn10,
Atxn2l, Atxn7, Atxn7l1, Atxn7l3, Atxn7l3b, Avl9, AW209491, Azi2, Azin1, B230219D22Rik, B3gnt2, B4galt6, Bach1, Basp1, Baz2a, Bbx, BC005537, Bcl2, Bcl2l1, Bcl2l11, Bcl6, Bclaf1, Bcorl1, Bhlhe41, Birc6,
Blmh, Bltp1, Bltp2, Bmp2k, Bmpr2, Bnip3l, Bpnt2, Bptf, Brd2, Brd4, Brd8, Brwd1, Brwd3, Btaf1, Btbd9, Btg2, Bub3, Bzw1, C1galt1, C3ar1, C5ar1, C9orf72, Ca13, Cactin, Calcrl,
Calm1, Calm3, Camk1d, Camk2d, Camta2, Cant1, Cap1, Capn2, Caprin1, Capza2, Casd1, Cav1, Cav2, Cbl, Cbx5, Ccar1, Ccdc47, Ccdc50, Ccdc6, Ccdc71l, Ccdc88a, Ccna2, Ccnc, Ccnd1, Ccnf,
Ccng1, Ccnt1, Ccnt2, Ccr5, Cct5, Cd180, Cd300a, Cd36, Cd44, Cd47, Cd48, Cd53, Cd72, Cd74, Cd81, Cd84, Cd9, Cd93, Cdc37l1, Cdc42, Cdc42se2, Cdc50a, Cdc6, Cdh1, Cdk11b,
Cdk13, Cdk5rap3, Cdk6, Cdkn1a, Cds2, Cdyl, Cecr2, Celf1, Cenpf, Cep135, Cep170, Cep170b, Cep192, Cep350, Cep70, Cers5, Cers6, Cert1, Cfl1, Cggbp1, Chac2, Champ1, Chchd3, Chd2, Chd4,
Chd6, Chic2, Chlsn, Chm, Cip2a, Ckap4, Ckap5, Clasrp, Clcn3, Clec12a, Clec2d, Clec4a1, Clint1, Clip1, Cln8, Clock, Clta, Cltc, Cmtr1, Cnih4, Cnot1, Cnot6, Cnot6l, Cnot7, Coa5,
Col17a1, Col4a5, Copz1, Coro1c, Cox10, Cox11, Coxfa4, Cpeb4, Cradd, Creb5, Crebzf, Crem, Cript, Crk, Csde1, Csf1r, Csnk1a1, Csnk1g1, Cspp1, Ctcf, Ctnna1, Ctnnb1, Ctsb, Ctsc, Ctsd,
Ctsl, Cttnbp2nl, Cul2, Cux1, Cxcl2, Cyb5b, Cybb, Cyfip1, Cyld, Cyria, Cyrib, Cyth4, Czib, Daam1, Dab2, Dars1, Dbf4, Dcaf5, Dcp1a, Dcp2, Dcph1, Dcun1d3, Ddx17, Ddx21, Ddx24,
Ddx3x, Ddx46, Ddx6, Dennd4c, Dennd5a, Dennd6a, Depdc7, Derl1, Desi2, Dgkz, Dhrs7b, Dhx57, Dhx9, Diaph1, Diaph2, Dicer1, Dido1, Dip2b, Dis3l, Dlg1, Dmxl1, Dnajb14, Dnajb9, Dnajc13, Dnajc5,
Dnm1l, Dnm2, Dnmt3a, Dnttip2, Dock10, Dock11, Dock2, Dock4, Dock8, Dop1a, Dpysl2, Dram2, Drg1, Drosha, Dse, Dsp, Dtx3l, Dusp10, Dusp11, Dusp6, Dync1h1, Dync1i2, Dync1li2, Dyrk2, Ecpas,
Edc4, Edem1, Edn1, Eea1, Eef2, Efhd2, Efr3a, Eid1, Eid3, Eif1ax, Eif2ak4, Eif2s1, Eif3a, Eif4e, Eif4e3, Eif4enif1, Eif4g1, Eif4g2, Eif5, Eif5b, Elavl1, Elf1, Elf2, Elk4, Ell2,
Elmo1, Elmod2, Emilin2, Emp2, Enc1, Ep300, Epb41, Epb41l1, Epc1, Epha4, Eprs1, Erbin, Ercc4, Erg28, Ergic1, Eri1, Esyt1, Esyt2, Etf1, Etnk1, Etv3, Exoc3, Exoc6, Eya1, Ezh2,
F2r, Faim, Fam110a, Fam120a, Fam234a, Fam76b, Fam8a1, Fbxl3, Fbxo28, Fbxo8, Fbxw11, Fbxw7, Fcgr1, Fcho2, Fem1b, Fem1c, Fgd6, Fhl3, Flot2, Fmn1, Fnbp1, Fnbp1l, Fndc3a, Fndc3b, Fnip1,
Fnip2, Fos, Foxj3, Foxk1, Foxo3, Frrs1, Fryl, Fth1, Fubp1, Fubp3, Fus, Fxr1, Fxyd5, Fyb1, G3bp1, Gabpb2, Gadd45g, Gak, Galm, Galnt1, Gan, Gapvd1, Gas7, Gbp9, Gcnt1,
Gfpt1, Ggnbp2, Ggta1, Gigyf1, Glb1l, Glg1, Glrx3, Gls, Gm20431, Gmfb, Gmpr2, Gna13, Gnai2, Gnaq, Gnas, Gnl3l, Gnptab, Golga4, Golgb1, Gpatch2, Gpbp1, Gpnmb, Gpr137b, Gpr146, Gpr85,
Gramd1b, Grb10, Grn, Grpel1, Gsk3b, Gsn, Gspt1, Gtf2i, Gxylt1, Gyg1, H3f3b, Hapstr1, Hcfc1, Hdac2, Hdlbp, Heatr5a, Heca, Hectd1, Hectd2, Hells, Helz2, Herc2, Hfe, Hgsnat, Hipk1,
Hipk2, Hipk3, Hmgcr, Hmgcs1, Hnrnpa2b1, Hnrnpc, Hnrnpk, Hnrnpm, Hnrnpr, Hnrnpu, Hook3, Hpcal1, Hpgd, Hpgds, Hps3, Hs2st1, Hsbp1, Hsd11b1, Hsd17b11, Hsp90ab1, Hsp90b1, Hspa4l, Hspa5, Hspd1, Hsph1,
Htt, Huwe1, Hycc1, Ibtk, Ice1, Id2, Idh2, Ier5, Iffo2, Ifi206, Ifih1, Ifit1, Ifitm6, Ifngr2, Ifrd1, Igf1, Ikzf1, Il10rb, Il2ra, Il6ra, Il6st, Il7r, Impact, Impdh1, Inf2,
Ing2, Inip, Ino80d, Inpp4a, Inpp4b, Inpp5d, Ints12, Ints6, Ints8, Ipo5, Ipo9, Iqgap1, Iqsec1, Irak3, Ireb2, Irf2bp2, Irf4, Irgm2, Isoc1, Itga4, Itga6, Itgam, Itgav, Itgb1, Itgb1bp1,
Itpr3, Itprid2, Itsn2, Jag1, Jak3, Jarid2, Jmjd1c, Jpt2, Jund, Kansl1, Kat6a, Kat7, Kbtbd2, Kbtbd7, Kcnab2, Kcnk13, Kcnn4, Kctd10, Kctd12, Kdelr2, Kdm5b, Kdm6a, Kdm7a, Kdr, Kif13b,
Kif1b, Kif3b, Kif5b, Kitl, Klf13, Klf6, Klf7, Klhdc10, Klhdc3, Klhl2, Klhl5, Kmt2b, Kmt2c, Kmt2d, Kmt2e, Kmt5a, Kpna4, Kpnb1, Krt6a, Lamp2, Lamtor3, Laptm5, Larp1, Larp4b, Lars1,
Lars2, Lasp1, Lats1, Lcorl, Lcp2, Ldlrap1, Lemd3, Leng8, Lims1, Lin7c, Lipa, Lipg, Lipt2, Litaf, Lman2, Lmbrd1, Lmna, Lmtk2, Lnpep, Lonrf1, Lpar6, Lpcat2, Lpin2, Lpl, Lratd2,
Lrif1, Lrp1, Lrrc25, Lrrc59, Lrrc8b, Lsm14a, Ltn1, Luc7l, Luc7l2, Luzp1, Ly6a, Lyn, Lyst, M6pr, Macf1, Macir, Maf, Mafb, Mafg, Magt1, Maml1, Man1a, Man1c1, Man2a1, Maoa,
Map2k1, Map3k1, Map3k11, Map3k14, Map3k2, Map3k7, Map4, Map4k4, Mapk14, Mapk6, Marchf7, Marcks, Mark2, Mast4, Mat2a, Matr3, Mau2, Mbnl1, Mbnl2, Mbtd1, Mbtps2, Mcl1, Mcm4, Mdfic, Mdm2,
Mdm4, Mdn1, Med13, Med13l, Med23, Mef2a, Mef2c, Mef2d, Mfap3, Mfhas1, Mfsd1, Mga, Mgat2, Mib1, Mical2, Mideas, Midn, Miga1, Mindy2, Mitf, Mkln1, Mknk1, Mkrn1, Mlec, Mllt10,
Mmgt1, Mmp13, Mob1a, Mob1b, Morc2a, Morc3, Mpeg1, Mplkip, Mprip, Mrc1, Mrs2, Ms4a6c, Ms4a6d, Ms4a7, Msantd7, Msl1, Msl2, Msn, Msr1, mt-Co1, mt-Co2, mt-Nd1, mt-Nd5, Mtcl2, Mtdh,
Mtor, Mycbp2, Myh9, Myl6, Myo1c, Myo1e, Myo5a, Myo9a, Myo9b, Myof, Naa15, Naa25, Naa30, Nampt, Nap1l1, Nav1, Nav2, Ncapd2, Ncapg2, Nceh1, Nckap1l, Ncoa1, Ncoa2, Ncoa3, Ncoa6,
Ncoa7, Ncor1, Ndst2, Ndufs4, Necap1, Nemf, Neu1, Neurl3, Neurl4, Nf1, Nfam1, Nfat5, Nfatc2, Nfe2l1, Nfkbia, Nfkbiz, Nfya, Nhlrc2, Niban1, Niban2, Nkrf, Nlrc5, Nlrp1b, Nmd3, Nol10,
Nol4l, Nol7, Nop53, Nop56, Notch2, Npepps, Nptn, Nptx1, Nr2c2, Nr6a1, Nras, Nrip1, Nrp2, Nsd1, Nsd2, Nsd3, Nsf, Nsmce2, Nuak1, Nub1, Nucks1, Nudcd3, Nufip2, Numa1, Numb,
Nup155, Nup188, Nup210, Nup50, Oasl2, Odf2, Ofd1, Ogfrl1, Ogt, Osbpl3, Osbpl5, Osbpl8, Oser1, Osm, Otud4, Oxa1l, Oxct1, P2ry10b, P2ry6, P4ha1, Pabpn1, Pafah1b1, Pag1, Paics, Pak4,
Pals1, Pals2, Pam, Pan3, Pank2, Parp9, Patl1, Pax5, Paxbp1, Pbrm1, Pcca, Pcdh7, Pcf11, Pcgf3, Pcna, Pcnx1, Pdcd6, Pdcd6ip, Pde12, Pde7b, Pdhb, Pdia3, Pdlim5, Pdpk1, Pdxk,
Pdzd8, Peak1, Pex12, Pex5, Pgap1, Pgd, Pgm2l1, Phactr2, Phc2, Phc3, Phf14, Phf2, Phf21a, Phkb, Pias1, Picalm, Pid1, Piezo1, Pigm, Pik3c2a, Pik3ca, Pik3cb, Pik3r1, Pikfyve, Pip4k2a,
Pip4k2b, Pip4p2, Pip5k1a, Pira12, Pitpnb, Pja1, Pkn1, Pkn2, Pkp4, Plagl2, Plau, Plbd2, Plec, Plekha3, Plekhm1, Plekhm3, Plekhn1, Plin2, Plk2, Plp2, Plxdc1, Pnisr, Pola1, Polr1a, Polr2a,
Polr3e, Por, Pou2f1, Ppcdc, Ppfia1, Ppil2, Ppm1a, Ppp1cb, Ppp1cc, Ppp1r12b, Ppp1r18, Ppp2r1b, Ppp2r2a, Ppp3cb, Ppp3r1, Ppp4r3b, Pprc1, Pptc7, Preb, Prkacb, Prkar1a, Prkar2a, Prkcb, Prkcq, Prnp,
Proser2, Prpf4b, Prpf8, Prrc2c, Psap, Pskh1, Psmc2, Psmd1, Psmd10, Psmd12, Psmd5, Pspc1, Ptbp1, Ptbp2, Ptchd1, Pten, Ptges3, Ptp4a1, Ptpa, Ptpn12, Ptpn3, Ptpra, Ptprc, Ptpre, Ptprj,
Pum1, Pum2, Pum3, Pura, Qars1, Qki, Qrich1, Qser1, R3hdm1, Rab12, Rab14, Rab1a, Rab22a, Rab32, Rab3gap2, Rab6a, Rab7, Rab7b, Rad23b, Ralgapa2, Ralgapb, Ranbp2, Ranbp9, Rap1a, Rap2a,
Rap2b, Rapgef5, Raph1, Rasa1, Rasa4, Rassf4, Rassf8, Rb1, Rbbp6, Rbm12, Rbm25, Rbm26, Rbm27, Rbm33, Rbm39, Rbm47, Rbm7, Rbms1, Rbmx2, Rbpj, Rc3h2, Reep3, Reep5, Reps1, Rftn1,
Rfx3, Rhof, Rictor, Rif1, Rigi, Rimoc1, Rin3, Rlf, Rlim, Rmnd5a, Rnase4, Rnasel, Rnd3, Rnf103, Rnf13, Rnf139, Rnf14, Rnf141, Rnf146, Rnf213, Rnf24, Rnf38, Rnf4, Rnf44, Rngtt,
Rnpc3, Rock1, Rock2, Rpa1, Rpl7l1, Rplp0, Rplp1, Rplp2, Rpn2, Rps3, Rps3a1, Rps6ka3, Rps6kc1, Rragc, Rreb1, Rsf1, Rsrc1, Rsu1, Rtn4, Rufy3, Rundc1, Runx1t1, S100a10, S1pr1, S1pr2,
Samd9l, Samtor, Sash1, Sbf2, Scaf11, Scaf4, Scaf8, Scarb1, Scarb2, Sdcbp, Sdha, Sec24a, Sec24b, Sec61a1, Secisbp2l, Seh1l, Senp5, Septin11, Serinc1, Serpinb8, Sertad2, Setd2, Setd5, Setdb1, Setx,
Sf1, Sf3a1, Sfpq, Sft2d2, Sgms1, Sh3bgrl, Sh3bp2, Sh3gl1, Sh3pxd2b, Sh3rf1, Siglec1, Sike1, Sin3a, Sipa1l2, Sirpa, Ski, Slbp, Slc12a6, Slc12a7, Slc15a3, Slc16a3, Slc17a5, Slc20a1, Slc23a2, Slc24a3,
Slc25a13, Slc25a25, Slc25a36, Slc27a1, Slc30a7, Slc35c1, Slc35e2, Slc38a12, Slc38a2, Slc39a10, Slc43a2, Slc44a1, Slc4a7, Slc5a3, Slc6a6, Slc72a1, Slc9a6, Slfn5, Slk, Smarca2, Smarca4, Smarca5, Smc1a, Smc4, Smchd1,
Smg1, Smg7, Smox, Snap23, Snap29, Sntb2, Snx18, Snx30, Snx5, Socs5, Socs6, Son, Sowahc, Sp1, Sp100, Sp3, Spata13, Specc1l, Spink5, Spopl, Spp1, Sppl2a, Spred1, Spred3, Spryd3,
Sptan1, Spty2d1, Srebf2, Srek1, Srgap2, Srpk1, Srrm2, Srsf1, Srsf2, Ssh2, Ssr1, St3gal1, St6gal1, St8sia4, Stab1, Stag1, Stam2, Stap1, Stard7, Stim2, Stk17b, Stk4, Strn, Strn3, Stt3b,
Stx12, Stx16, Stxbp5, Suco, Sufu, Sun2, Supt6, Suz12, Syncrip, Syne1, Syne3, Szt2, Tab2, Tacc1, Taf1d, Taf9, Taldo1, Tapbp, Tardbp, Tasl, Tasor, Tasor2, Tatdn2, Tbc1d24, Tbcc,
Tbcel, Tbk1, Tbl1xr1, Tbl2, Tcerg1, Tcf25, Tcf4, Tcp1, Tcta, Tent4a, Tent4b, Tent5a, Terf1, Tet3, Tg, Tgds, Tgfb1, Tgfbr1, Tgfbr2, Tgif1, Thrap3, Ticam1, Ticrr, Timm8b, Timp2,
Tirap, Tln1, Tlr4, Tlr8, Tm9sf3, Tmbim6, Tmem129, Tmem140, Tmem156, Tmem164, Tmem165, Tmem184c, Tmem242, Tmem248, Tmem33, Tmem64, Tmem87b, Tmem9b, Tnf, Tnfaip8, Tnfrsf11a, Tnik, Tnip3, Tnks2, Tnpo1,
Tnrc6a, Tnrc6c, Tns3, Tob1, Togaram1, Tomm70a, Top1, Top2a, Topbp1, Topors, Tor1a, Tor1aip2, Tox4, Tpgs2, Tpm3, Tpm4, Tpp2, Tpr, Traf3, Traf6, Trappc6b, Trim21, Trim25, Trim30a, Trim8,
Trio, Trip10, Trip11, Trip12, Trmt13, Trmt2a, Trp53inp1, Trpm7, Trrap, Tsc1, Tsc2, Tspyl3, Ttc14, Ttc17, Ttc19, Ttll4, Tuba1c, Tubgcp5, Tulp4, Txndc15, Txnip, Txnrd1, Txnrd2, Tyms, U2surp,
Uba1, Uba7, Ubap2, Ube2b, Ube2e3, Ube2g1, Ube2j1, Ube2l3, Ube2m, Ube3a, Ube4b, Ubiad1, Ubn1, Ubn2, Ubr2, Ubr3, Ubr5, Ubxn2b, Ulbp1, Unc93b1, Usf3, Uso1, Usp10, Usp12, Usp14,
Usp15, Usp24, Usp25, Usp31, Usp34, Usp37, Usp45, Usp47, Usp48, Usp6nl, Usp9x, Utp15, Utp18, Vamp4, Vangl1, Vav3, Vps13a, Vps13b, Vps13c, Vps35, Vps50, Vps54, Vwa5a, Wapl, Wars1,
Was, Wasf2, Washc2, Washc4, Washc5, Wasl, Wbp11, Wbp2, Wdfy2, Wdfy3, Wdr4, Wdr43, Wdr7, Wdr76, Wee1, Wnk1, Wwp1, Xaf1, Xdh, Xpo1, Xpot, Xrn1, Xrn2, Xtbd1, Xylt2,
Ybx1, Ylpm1, Ypel2, Ypel5, Ythdf2, Ythdf3, Ywhab, Ywhae, Yy1, Zbed6, Zbtb18, Zbtb20, Zbtb26, Zbtb34, Zbtb39, Zbtb44, Zbtb7a, Zc3h7a, Zc3hav1, Zcchc17, Zcchc2, Zcchc3, Zdhhc14, Zdhhc18, Zdhhc20,
Zdhhc21, Zdhhc5, Zeb1, Zeb2, Zfc3h1, Zfp106, Zfp148, Zfp207, Zfp217, Zfp275, Zfp280b, Zfp281, Zfp292, Zfp36l1, Zfp36l2, Zfp382, Zfp410, Zfp451, Zfp516, Zfp592, Zfp638, Zfp652, Zfp655, Zfp664, Zfp706,
Zfp709, Zfp865, Zfp943, Zfp984, Zfr, Zfyve16, Zfyve26, Zhx1, Zmat3, Zmiz1, Zmym4, Zmym5, Znrf1, Zrsr2, Zwilch

Targets supported by HITS-CLIP, qCLASH (1):
Taf15

Targets supported by qCLASH (1):
- Wdr73 (WD repeat domain 73)
